# C17orf75

Organism: Homo sapiens
Source: miEAA, miRTarBase mature

microRNAs (103):
- hsa-miR-520e-3p
- hsa-miR-5089-5p
- hsa-miR-520b-3p
- hsa-miR-302b-3p
- hsa-miR-372-3p
- hsa-miR-23b-5p
- hsa-miR-4668-5p
- hsa-miR-3689c
- hsa-miR-302e
- hsa-miR-373-3p
- hsa-miR-186-3p
- hsa-miR-6883-5p
- hsa-miR-4432
- hsa-miR-4639-3p
- hsa-miR-520c-3p
- hsa-miR-6777-3p
- hsa-miR-3614-5p
- hsa-miR-24-3p
- hsa-miR-3192-5p
- hsa-miR-25-3p
- hsa-miR-6516-5p
- hsa-miR-499b-5p
- hsa-miR-128-3p
- hsa-miR-93-5p
- hsa-miR-6779-5p
- hsa-miR-660-3p
- hsa-miR-4257
- hsa-miR-6799-5p
- hsa-miR-512-3p
- hsa-miR-302a-3p
- hsa-miR-17-5p
- hsa-miR-367-3p
- hsa-miR-6780a-5p
- hsa-miR-4284
- hsa-miR-302d-3p
- hsa-miR-7851-3p
- hsa-miR-5589-5p
- hsa-miR-4638-5p
- hsa-miR-32-5p
- hsa-miR-3681-3p
- hsa-miR-6506-5p
- hsa-miR-6499-3p
- hsa-miR-519d-3p
- hsa-miR-20a-5p
- hsa-miR-374c-5p
- hsa-miR-377-5p
- hsa-miR-92a-3p
- hsa-miR-1827
- hsa-miR-5693
- hsa-miR-7106-5p
- hsa-miR-3163
- hsa-miR-4783-5p
- hsa-miR-3689a-3p
- hsa-miR-1307-3p
- hsa-miR-30b-3p
- hsa-miR-23a-5p
- hsa-miR-4494
- hsa-miR-490-3p
- hsa-miR-6807-5p
- hsa-miR-4728-5p
- hsa-miR-6500-3p
- hsa-miR-6783-3p
- hsa-miR-619-5p
- hsa-miR-106a-5p
- hsa-miR-4691-3p
- hsa-miR-520a-3p
- hsa-miR-20b-5p
- hsa-miR-92b-3p
- hsa-miR-3612
- hsa-miR-16-5p
- hsa-miR-1273h-5p
- hsa-miR-6504-3p
- hsa-miR-767-5p
- hsa-miR-6086
- hsa-miR-216a-3p
- hsa-miR-6511a-5p
- hsa-miR-655-3p
- hsa-miR-650
- hsa-miR-1306-5p
- hsa-miR-363-3p
- hsa-miR-520g-3p
- hsa-miR-500a-3p
- hsa-miR-6785-5p
- hsa-miR-106b-5p
- hsa-miR-1910-3p
- hsa-miR-302c-3p
- hsa-miR-455-3p
- hsa-miR-3689b-3p
- hsa-miR-8087
- hsa-miR-520d-3p
- hsa-miR-6741-3p
- hsa-miR-4731-5p
- hsa-miR-577
- hsa-miR-1304-3p
- hsa-miR-939-3p
- hsa-miR-520h
- hsa-miR-6852-5p
- hsa-miR-526b-3p
- hsa-miR-2467-3p
- hsa-miR-4252
- hsa-miR-34b-3p
- hsa-miR-149-3p
- hsa-miR-1343-3p
